regulation of cell migration (GO:0030334)
Caenorhabditis elegans, WormEnrichr library GO Biological Process AutoRIF

Set type: genes linked to the term through PubMed papers that mention both

Genes (29):
- gly-13 (Putative alpha-1,3-mannosyl-glycoprotein 2-beta-N-acetylglucosaminyltransferase)
- snap-29 (Soluble NSF attachment protein 29)
- unc-5 (Netrin receptor unc-5)
- daf-2 (Insulin-like receptor subunit beta;Protein kinase domain-containing protein;receptor protein-tyrosine kinase)
- rde-4 (DRBM domain-containing protein)
- unc-83 (KASH domain-containing protein;Nuclear migration protein unc-83)
- ham-1 (Stork-head box protein ham-1)
- lmp-1 (LAMP family protein lmp-1)
- ina-1 (Integrin alpha ina-1)
- unc-40 (Netrin receptor unc-40)
- ced-10 (Ras-related protein ced-10)
- unc-6 (Netrin unc-6)
- catp-7 (Cation-transporting ATPase)
- unc-53 (Adapter protein unc-53;Calponin-homology (CH) domain-containing protein)
- nud-2 (Protein nud-2)
- sir-2.1 (NAD-dependent protein deacetylase sir-2.1)
- zmp-1 (Matrix metalloproteinase-A)
- act-2 (Actin-2)
- idhg-1 (Isocitrate dehydrogenase)
- abl-1 (F-actin binding domain-containing protein;Tyrosine-protein kinase;Tyrosine-protein kinase abl-1)
- catp-5 (Cation-transporting ATPase;Cation-transporting ATPase catp-5)
- mig-2 (Ras-related C3 botulinum toxin substrate 1;Signal recognition particle protein)
- ndk-1 (Nucleoside diphosphate kinase)
- gly-12 (Alpha-1,3-mannosyl-glycoprotein 2-beta-N-acetylglucosaminyltransferase)
- gly-14 (Alpha-1,3-mannosyl-glycoprotein 2-beta-N-acetylglucosaminyltransferase)
- catp-6 (Cation-transporting ATPase 13A3;Cation-transporting P-type ATPase N-terminal domain-containing protein;putative cation-transporting ATPase catp-6)
- vab-3 (Paired box protein 6 homolog)
- age-1 (Phosphatidylinositol 3-kinase age-1)
- aak-2 (5'-AMP-activated protein kinase catalytic subunit alpha-2)
